Gene list: basal plate of p1
Species: Mus musculus
Database: Enrichr library Allen Brain Atlas
Set type: genes expressed above or below the brain average in a brain structure
Resource: http://www.brain-map.org/

Up-regulated or higher (301):
Grp, Abra, Acadl, Acmsd, Adgrv1, Ahnak, Aldh1a1, Alg9, Alk, Amacr, Amtn, Ang, Angptl3, Ankrd24, Ankrd34b, Antxr1, Anxa1, Apba1, Apoc4, Arhgap29, Arl14, Arsk, Art4, Aspn, Awat2,
B3galt4, Batf, Batf3, Bbs4, Bcas1, Bnip2, C12ORF5, C17ORF98, C19ORF38, C1ql2, C5ORF28, C6ORF211, C8ORF76, Cabyr, Camsap1, Capza1, Cavin4, Ccr8, Cd200r1, Cd69, Cdc6, Cdhr2, Cftr, Chaf1a, Chrm5,
Chrna1, Chrna4, Chrna5, Chrnb3, Clgn, Clptm1l, Cmbl, Cntnap4, Col11a1, Cpxm2, Crebzf, Cryba1, Crybb2, CSHL1, Ctbs, Ctnna1, Ctxn2, Cwc15, Cxcl13, CYP2F1, D2hgdh, Dbx1, Ddc, Dhrs7c, Dlk1,
Dnaaf19, Dnpep, Dntt, Drd2, Dusp22, Efcab5, Emp3, En1, Esrrb, Exd1, Exosc10, F2r, Fabp5, Fam161a, Fam169a, Fam184a, Fam81b, Fbln1, Fgf16, Fgf3, Foxa1, Foxa2, G3bp1, Gast, Gch1,
Gfra1, Ggct, Ghsr, Gp6, Gpr65, Gpr82, Grhpr, Gucy2c, Hacd4, Hgd, Hmgcs2, Hmx3, Hsdl1, Htr2b, Iapp, Icam2, Icam4, Ifitm3, Ifrd2, Igf2, Igsf10, Il13ra1, Il1rl1, Il9r, Invs,
Iqcj, Irf6, Isg20, Isl2, Itgae, Kank4, Kcnd3, Kcnh8, Kcns3, KIAA1751, Klhl1, Kntc1, Krt32, Lair1, Ldoc1, Letm2, Lipa, Lix1, Lox, Lpo, Lrrc3b, Lrrc69, Lsamp, Lsm5, Lss,
Lyzl4, Mad2l1, Mageh1, Ebf3, Mboat1, Mfng, Mgp, Micos10, Mif, Mrgprd, Mrgprf, Mrpl19, Mrpl21, Pip, Naa50, Nadsyn1, Nenf, Neurl3, Nlrp12, Npas1, Npas3, Nr2e3, Nrip2, Nsmaf, Nsun4,
Nt5e, Ntn1, Ntn3, Ntsr1, Nudcd2, Nudt1, Nup155, Nup42, Nupr1, Odf4, Oprk1, Or51b6, Or52i2, Or5a1, Orai1, Otoa, P2ry10, Pabpc4l, Pard6a, Pawr, Pax5, Pbx3, Pcdh9, Pcdhb3, Pdcd1,
Pdcd2, Pglyrp1, Phactr2, Phospho2, Pigl, Pign, Pik3c2a, Pitx2, Pla1a, Pla2g4a, Plb1, Plek2, Plekhf1, Pnliprp1, Pnpla2, Poc1b, Popdc1, Postn, Pou4f1, Ppm1n, Ppp3r2, Pptc7, Prmt7, Prpf40b, Prss21,
Rad9b, Rasl11a, Rassf6, Rchy1, Ret, Rassf4, Rln3, Rnaseh2b, Sdc2, Sdsl, Selenov, Sema5b, Shd, Slain2, Slc10a1, Slc10a4, Slc13a2, Slc16a9, Slc17a8, Slc18a2, Slc25a24, Slc25a41, Slc35h1, Slc37a2, Slc45a2,
Slc46a2, Slc4a9, Slc6a11, Slc6a16, Slc6a3, SLCO1B3, Sncg, Spem1, Spo11, Spsb2, Srpx, Stard9, Stk39, Surf6, Sv2c, Taar5, Tacr3, Tap2, Teddm1a, Tgfbr1, Th, Thada, Tifa, Timcc, Timm8a1,
TMEM110-MUSTN1, Tmem45b, Tmem79, Tmprss3, Tnfrsf13c, Tnn, Tph1, Tspan12, Ttll10, Tubgcp3, Twist2, Ucn, Ugt1a1, UGT1A4, Ung, Upk3a, Vash2, Vav2, Vmo1, Vwce, Xrcc3, Zfp14, Zfp618, Zfyve19, ZNF395,
Zyg11a

Down-regulated or lower (300):
Mtpn, Limd1, Usp46, Zfp148, Slc3a2, KIAA0247, Mxd4, Ryr1, Slc30a4, Pcdha12, Mlec, Cbl, Heg1, Bhlhe40, Pxdn, Ar, Spib, Ltbr, Lmnb2, Son, Cd6, Tmem52, Id2, Zfp451, Syt14,
Gm2a, Sema3a, Id4, Camkk2, Golga7b, Slc1a3, Itpa, Odad3, Ociad2, Mapk15, Dbx2, Meig1, Xrcc1, Gabrb3, Kcnmb4, Usp36, Acap3, Pdlim5, Plekhg4, Zc3h6, Ngfr, Vps37b, Runx3, Abhd2, Nol4,
Iqcg, Il22ra1, Anxa11, Rap2b, Efhb, Zfp775, Dyrk1b, CXORF65, Otof, Cpped1, Wbp11, Gba2, Btbd9, Tctn3, Sphk2, Coro2b, Crmp1, Col9a3, C10ORF128, Rgs4, Arhgap33, Dhx32, Cdk19, Pcdhga1, Ap4s1,
Rtl3, Gabra5, Zic1, Kcnk10, Il20ra, Tnrc18, Pigk, Tex28, Gadd45g, Irf5, Rnf111, Synpo, Slc25a14, Trhde, Iyd, Insm1, Shank3, Pnlip, Traip, C8ORF46, Npy2r, Cadm1, Tmem215, Hic1, Zmym4,
Ctcf, Rps6ka2, Mical2, Trip6, Wdr82, Ppp3ca, Psmd8, Rab5b, Phf5a, Atg14, Tm2d2, Dusp4, Hoxc13, Ski, KIAA0101, Ift27, Ca12, Rcvrn, Egr3, Arf4, Ube2c, Slco1c1, Cdkl5, Myo7a, Fuca2,
Catsper1, Cd68, Midn, Fras1, Prkg1, Mpig6b, Ccdc34, Ets2, C1ORF95, Cacnb1, Gtf3c4, Katnal2, Bcorl1, Dsg2, Ubxn6, Slc7a8, Calhm6, Dhx40, Psmb6, Lhx6, Piwil1, Drc5, Galnt4, Vps45, Esr1,
Ror2, Tbl1x, Adamts20, Il21r, Mepe, Homer3, Wwc2, Usp28, Gprc5a, Tctn2, Polq, Gstm2, Zbtb46, Crhr2, Zfyve21, Dusp18, Dusp6, Hipk3, Tcof1, Lrrc36, Pcdhga9, Chrm4, Rfc5, Srsf7, Ptbp1,
Dsc2, Prkcq, Dusp5, Kcnab1, Npr1, Adgra1, C20ORF194, Eef2kmt, Hrh2, Nagk, Dusp9, Hscb, Rbfox1, Mtmr3, Tnfsf8, Nfam1, Tmem178, Trat1, Pcdhgb2, Mybpc1, Dgkd, Atl2, Cnot3, Mars1, Htr3a,
Per1, Mphosph10, Kctd17, Ppp1r3g, Tle4, C2ORF81, Papola, Kctd2, Prg2, Zfp827, Npvf, G2e3, Gpr50, Rrm2, Nr3c1, Trim24, Prpf3, Zc3h14, Prdm10, Thrb, ZNF729, Sipa1l1, Tmem131l, Prag1, Txlnb,
Qsox2, Abtb1, Zmynd10, Klf9, Map3k5, Pds5b, Dars2, Uggt2, Il6, Gdf1, C1ORF21, Napa, Mucl3, Hand1, Hsf1, Hivep3, Plxnb2, Btbd3, Exoc3l2, Arid5a, Sel1l3, Kat14, Cnot8, Syt10, Tjp1,
Satb2, Gpr176, Ly96, Neurod1, Cyb561d1, Ptk2b, Nsd1, Qtrt2, Tsen34, Ppp1r17, Kcnmb1, Mier2, Polr2e, Uhrf2, Zfp516, Rock1, Hoxb4, Dscaml1, Mnt, Reln, C1ORF64, Pla2g2f, Rnf41, Lzts1, Fam81a,
C9ORF173, Runx1t1, Tbc1d22b, Sf3b1, Rps6ka5, Mybph, Bag4, Ca11, Mindy4, Cspp1, Hrh1, Gabrg3, Usp3, Slpi, Bahcc1, Nptx2, Gab3, Psors1c2, Afg1l, Pla2g5, Ctsg, Usp2, Mef2c, Tbpl2, Npy
